# AR 25329375 ChIP-Seq VCAP Human

Organism: Homo sapiens
Source: Enrichr library ChEA 2022
Set type: target genes near binding peaks of a transcription factor in ChIP experiments
Resource: https://maayanlab.cloud/chea3/

Genes (1481):
AADAT, ABCA13, ABCG2, ABRA, ACAP2, ACAT1, ACER2, ACO1, ACOX3, ACOXL, ACSL3, ACSS1, ACSS3, ACTA1, ACTL6A, ACTL7B, ACTL8, ACTRT2, ADAM23, ADAMTSL3, ADCK1, ADCY1, ADCY2, ADCY5, ADD1,
ADK, ADNP, ADRA2A, ADRB2, AGAP4, AGBL1, AGPAT3, AGR2, AGTPBP1, AGTR1, AIRE, AK5, AKAP11, AKAP3, AKAP8, ALDH1A1, ALDH2, ALDH5A1, ALG10, ALG10B, ALLC, ALPL, ALS2CL, AMPH, AMTN,
ANGPT1, ANKFY1, ANKH, ANKRD10, ANKRD17, ANKRD27, ANKRD30B, ANKRD36, ANO3, ANXA1, AP3M2, APBB2, APP, ARAP2, ARFGEF2, ARGLU1, ARHGAP11B, ARHGAP18, ARHGAP20, ARHGAP24, ARHGAP25, ARHGAP5, ARHGEF16, ARHGEF3, ARHGEF38,
ARID1A, ARL11, ARMC1, ARRDC4, ASAP2, ASCL4, ASGR1, ASPH, ASZ1, ATL2, ATL3, ATP10A, ATP10D, ATP13A2, ATP13A4, ATP6V1E1, ATP6V1G3, ATXN10, ATXN7L1, AUTS2, AVPR1A, B3GALT1, BACH2, BANF1, BARD1,
BARX2, BASP1, BAZ2A, BBOX1, BDH1, BEGAIN, BEND5, BEND7, BICD1, BLCAP, BLNK, BMP7, BMPER, BMPR1B, BNC2, BOD1, BTBD3, BUD13, C1QL2, C1QTNF9, C2CD2, C6, C7, C8B, CA10,
CA12, CA2, CA3, CABYR, CACNA1E, CACNA2D3, CADM1, CALCOCO2, CALCRL, CALD1, CALML4, CAMK2B, CAMP, CAMSAP1, CAMTA1, CAPG, CAPZA2, CARD11, CARNS1, CARTPT, CASC3, CAST, CATSPER1, CBFA2T2, CBLB,
CBLL1, CBLN4, CCDC158, CCDC81, CCDC88C, CCDC90B, CCDC92, CCL1, CCL2, CCL3L1, CCND1, CCNH, CCR9, CD180, CD274, CD28, CD36, CD86, CD96, CDADC1, CDC14C, CDC40, CDC42BPG, CDC42EP2, CDC5L,
CDC7, CDCA2, CDCA5, CDH12, CDH19, CDH4, CDH7, CDH9, CDHR2, CDHR3, CDK13, CDK14, CDK19, CDK5R1, CDKAL1, CDRT15, CDRT4, CEACAM7, CEACAM8, CEBPD, CELF4, CEP135, CEP350, CEP57, CEP72,
CES3, CHCHD5, CHD7, CHD9, CHERP, CHGB, CHMP4B, CHORDC1, CHRAC1, CHRDL2, CHRNB4, CITED2, CKAP2L, CLDN11, CLEC3A, CLNS1A, CLPTM1L, CLTB, CNBD1, CNOT10, CNOT6, CNOT6L, CNTLN, CNTN3, CNTN6,
CNTNAP2, CNTNAP4, CNTNAP5, COL12A1, COL14A1, COL1A2, COL3A1, COL4A1, COL4A2, COL5A1, COLEC11, COLEC12, COMMD8, COPS8, CORIN, CORO6, COX16, COX7A2L, CP, CPAP, CPVL, CRADD, CREB1, CRIM1, CRISPLD1,
CRNN, CRTC3, CRYL1, CSE1L, CSNK1G3, CSNK2A1, CSPP1, CTAGE1, CTNND2, CTTN, CTTNBP2, CTTNBP2NL, CTXN3, CWC22, CWF19L2, CXADR, CXCL12, CXCL13, CXCL2, CYB5B, CYLC2, CYP1B1, CYP24A1, CYP3A5, CYP46A1,
CYYR1, DAAM1, DAB2, DACT1, DAOA, DAPL1, DAPP1, DCAF12, DCBLD1, DCBLD2, DCK, DCT, DCUN1D4, DDX1, DDX18, DDX20, DDX6, DEDD2, DEFB110, DEFB115, DEFB121, DEFB132, DEPDC1, DGKB, DHFR,
DHRS4L2, DHX29, DHX36, DIO2, DIP2B, DIRAS2, DIS3L2, DKK1, DLG2, DMRTA1, DNAH12, DNAH5, DNAJB6, DNAJC15, DNAJC3, DNAJC6, DNASE1L3, DNER, DNLZ, DOCK10, DOK5, DPF3, DPH5, DPP6, DPY19L4,
DPYD, DRAM1, DRC11, DRD4, DRD5, DSC3, DSCAM, DSPP, DST, DTNB, DTWD1, DUOX1, DUSP6, DUT, DYM, DYNC1I1, DYSF, DZIP1, EBF1, ECE2, EDEM1, EDNRA, EEA1, EFNA5, EFNB2,
EFR3A, EFR3B, EGFR, EGR1, EHD3, EHF, EHHADH, ELAVL2, ELL2, ELMO1, ELMO2, ELMOD3, EMCN, EMP1, ENHO, ENOX1, ENPP2, ENPP7, EPHA3, EPHA4, EPHA5, EPHB1, EPM2A, EPN2, EPS8,
ERBB4, ERC1, ERCC2, ERRFI1, ETAA1, ETHE1, ETNK1, ETS1, ETV1, ETV6, EVI2B, EVI5, EXT1, EYA1, EYA2, EZH2, F11, F13B, F2RL2, F3, FABP5, FAM107B, FAM110A, FAM110B, FAM135B,
FAM13A, FAM163B, FAM168A, FAM174B, FAM181B, FAM78A, FAM78B, FANCL, FAR2, FARP1, FAT3, FAT4, FBXL22, FBXL7, FBXO32, FBXO47, FCGBP, FDX1, FER1L6, FERMT2, FERMT3, FEZ1, FGD2, FGD4, FGD6,
FGF12, FGF14, FGF3, FGF5, FGGY, FGL2, FHIT, FICD, FIS1, FKBP4, FLNB, FLRT1, FLRT2, FMN1, FMN2, FN1, FNDC3B, FOLR2, FOXB1, FOXC1, FOXD2, FOXG1, FOXI1, FOXN1, FOXN2,
FPR3, FRAS1, FREM2, FRMD6, FRMPD1, FRY, FSHR, FSTL4, FTH1, FUCA1, FUT9, FXYD2, FZD1, FZD4, FZD8, GABRR1, GADD45A, GAL, GALNT3, GALNT7, GATA3, GBE1, GBX2, GCM1, GCNT7,
GDA, GDAP1, GDAP1L1, GDF7, GEM, GFM1, GFPT2, GGCT, GGTLC2, GHR, GJA10, GJA3, GJB5, GLE1, GLI2, GLI3, GLIPR2, GLT1D1, GMFB, GMPPA, GNA12, GNA14, GNAI1, GNAT3, GNG2,
GOLGA6L6, GOLGA8B, GP5, GPAM, GPATCH2, GPC6, GPD1L, GPR19, GPR25, GPRC5C, GRAMD1B, GRB10, GRB14, GRB2, GREM1, GRHL2, GRHPR, GRIA4, GRID2, GRIK2, GRIK4, GRIN2B, GRM7, GSC, GSDMC,
GSTO2, GSTT2B, GTF2F2, GTF3A, GUCA1C, GULP1, GXYLT1, GYPB, GZMB, HAAO, HADH, HBG2, HBP1, HDAC9, HDGFL1, HEBP1, HEBP2, HERC5, HEY2, HFE, HGF, HHIPL2, HIC1, HLCS, HMG20A,
HMGA1, HMGB2, HMHB1, HNMT, HNRNPD, HNRNPR, HORMAD1, HOXD1, HPGD, HS3ST3A1, HSD17B7, HSPH1, HTR5A, HTR6, ICOS, ICOSLG, IDO2, IER3IP1, IER5L, IFI44, IFRD1, IFT57, IGF1R, IGFBP3, IGSF11,
IGSF21, IHH, IMMP2L, INPP5B, INSC, INSIG1, INSM1, INVS, IPMK, IPO8, IQCH, IQGAP1, IRAK1BP1, IRS1, IRS2, ISCA1, ISL1, ISL2, ITGA4, ITGB6, ITPR2, ITSN2, JAG1, JMJD1C, JRK,
JUN, KALRN, KBTBD3, KCNC3, KCND2, KCNH8, KCNIP1, KCNJ2, KCNJ3, KCNJ5, KCNJ6, KCNK1, KCNK10, KCNK9, KCNMA1, KCNN2, KCNQ1, KCNS2, KCNT2, KCTD10, KDELR1, KDM2A, KDM2B, KDM4B, KDM4C,
KDSR, KHDRBS3, KIAA1217, KIAA1958, KIDINS220, KIF16B, KIF21B, KIF2A, KIF4B, KLF12, KLF4, KLF5, KLF6, KLF9, KLHDC7A, KLHL25, KLHL29, KLHL33, KLHL8, KPNA1, KRR1, KRT222, KRT33A, KRT76, KRT77,
L3MBTL3, L3MBTL4, LARP4, LCE6A, LCOR, LEF1, LEKR1, LELP1, LEMD2, LEPROT, LETM2, LGALS3, LGALS7, LGI4, LGR5, LGR6, LHFPL3, LHX8, LIFR, LILRB1, LIMD1, LIMS1, LINGO1, LIPC, LMBRD1,
LMF1, LMO3, LMO7, LPIN1, LPIN2, LRFN4, LRFN5, LRIG3, LRP1B, LRRC28, LRRC4C, LRRCC1, LRRN1, LRRN3, LRRTM3, LRRTM4, LRTM1, LSAMP, LSM3, LTA4H, LTBP2, LUC7L2, LUZP2, LY6H, LYPLAL1,
LYRM2, LYZL1, LYZL4, LZTFL1, MACF1, MACROD2, MAF, MAL2, MAML3, MAN1B1, MAP1B, MAP1LC3C, MAP3K10, MAP3K7, MAPK9, MARCO, MARK2, MAST1, MBOAT4, MC4R, MCTP1, MCTP2, MDFIC, MDM2, ME3,
MECOM, MED13L, MED27, MED4, MEIS1, MELK, MEX3B, MGAT5, MIPOL1, MLN, MLNR, MLXIP, MLXIPL, MMAB, MMADHC, MMD, MME, MMEL1, MMP13, MMP7, MMP8, MORN3, MPDZ, MPPED1, MPPED2,
MRPL45, MRPL55, MSH4, MSMP, MSRA, MST1R, MTHFD1L, MTHFD2L, MTMR12, MTNR1B, MTRR, MTSS1, MTX2, MUC6, MUSK, MYBPC1, MYBPC2, MYC, MYEOV, MYH15, MYO16, MYO18B, MYO1D, MYO5C, MYO9A,
MYSM1, N4BP2L2, NAA35, NAALADL2, NACAD, NARS2, NAT10, NBN, NCALD, NCAM2, NCF2, NCKAP5L, NCOA2, NCOA3, NDRG1, NDUFA10, NDUFS8, NDUFV3, NEBL, NELL2, NEO1, NEUROD4, NFATC2, NFE2, NFIA,
NINJ2, NIPAL4, NKAIN3, NKX2-6, NKX6-1, NLGN1, NLRP9, NOAZFP, NOS2, NOTCH1, NOTCH3, NOX5, NPAS3, NPHP3, NPHP4, NPTX1, NPTX2, NPVF, NPY, NPY1R, NPY2R, NR3C1, NR5A1, NR5A2, NRBP2,
NRG3, NRIP3, NRP1, NRP2, NRSN1, NRXN1, NRXN2, NSMAF, NT5C1B, NTF3, NTM, NTNG1, NTRK2, NTS, NUAK2, NUDT3, NUDT4, NUDT9, OAZ2, OCA2, OCM2, ODF2, OLA1, OLFM1, OLFML1,
OMG, OPCML, OPRK1, OR10G2, OR11H1, OR2AE1, OR2B2, OR2B6, OR4D9, OR5AK2, OR5H6, OR5M1, OR6S1, OSBP2, OSBPL10, OSBPL8, OSBPL9, OSMR, OSTN, OTOL1, OTUB1, OTUD1, OVCA2, OVCH1, OVOL1,
OXCT1, OXER1, P2RY6, PABPC3, PABPC4L, PACS1, PACSIN1, PAFAH2, PAH, PAICS, PALLD, PALMD, PANX1, PAPOLA, PARP14, PATE1, PAX1, PBOV1, PBX3, PCDH17, PCDH20, PCDH7, PCDHGA3, PCLO, PCMT1,
PCP4, PCSK1, PCSK5, PDE2A, PDE4C, PDE6A, PDE7B, PDE8B, PDE9A, PDGFD, PDIA4, PDK4, PDLIM7, PDP1, PDS5A, PDZRN3, PDZRN4, PEBP1, PEF1, PEPD, PEX14, PFKFB3, PFN2, PGK2, PGM5,
PGPEP1L, PGR, PHACTR3, PHF1, PHF3, PHLDA3, PHOX2B, PI15, PI4KA, PIAS3, PID1, PIGU, PIK3C3, PIK3R1, PITPNM2, PIWIL1, PKDCC, PKN2, PKNOX1, PKP4, PLA2G2E, PLA2G4A, PLA2G5, PLB1, PLCB1,
PLCH1, PLD5, PLEKHA3, PLEKHG6, PLEKHM3, PLK2, PLOD2, PLXNC1, PMAIP1, PMCH, PMP22, PMS2, PNPLA8, PNPT1, PODXL, POLD4, POLH, POLQ, POM121, POM121L12, PON1, PON3, POPDC3, POT1, POTED,
POU2AF1, POU2F1, POU5F1B, POU6F2, PPAT, PPFIA2, PPFIBP2, PPIAL4C, PPM1H, PPP2R5E, PPP3CA, PRDM1, PRDM9, PREX2, PRG2, PRICKLE2, PRIM2, PRKAB1, PRKACB, PRKDC, PRKG1, PRMT8, PROCA1, PROX1, PRSS1,
PRSS38, PRTG, PSAT1, PSG7, PSMA1, PSMA6, PSMD4, PTBP2, PTCD1, PTGER4, PTGES, PTK2, PTK2B, PTPRG, PTPRJ, PTPRN2, PTPRT, PTS, PTTG1IP, PUS10, PUS7, PXDN, PXT1, PYGB, RAB3C,
RABEPK, RABGAP1, RABGAP1L, RABL2A, RAD18, RAD23B, RAD9A, RAG2, RALA, RALYL, RAP1GAP2, RAPGEF2, RAPGEF4, RAPGEF6, RARB, RARRES1, RASAL3, RASGRF1, RASSF8, RB1, RBM14, RBM18, RBMS3, RCBTB2, RCE1,
RCOR2, RDH14, RDX, RELN, RER1, RERE, RERG, RETNLB, REV1, RFC3, RFPL4A, RFPL4B, RFT1, RFTN1, RFX6, RGPD3, RGS18, RGS6, RGS8, RHOD, RIF1, RIMBP2, RIMS2, RIN2, RIPK2,
RNASE7, RND3, RNF10, RNF111, RNF130, RNF144A, RNF157, RNF19A, RNF220, RNF43, RNLS, ROBO1, RORA, RPL38, RPRD1B, RPS10, RPS24, RRAS2, RSL24D1, RTN4RL2, RTP4, RUMY4, RUNX1T1, RWDD3, RYBP,
RYR1, S100A11, SAMSN1, SAP30L, SASH1, SBF2, SBK2, SCAPER, SCFD2, SCGB1C1, SCGB3A2, SCGN, SCRT2, SDK1, SDK2, SEC22C, SEMA3A, SEMA3C, SEMA3E, SEMA6D, SENP8, SERPINB8, SESN3, SESTD1, SETD1B,
SETD4, SEZ6L, SFMBT2, SFT2D2, SGCG, SGPP1, SGPP2, SH2D3C, SH2D4B, SH3BP2, SH3BP4, SH3RF1, SHANK2, SHH, SHISA2, SHPRH, SHROOM3, SIM2, SIN3A, SIPA1, SIRPD, SIRPG, SIX6, SLC10A6, SLC13A2,
SLC22A11, SLC24A3, SLC25A13, SLC25A18, SLC25A33, SLC25A45, SLC26A7, SLC2A1, SLC2A10, SLC30A5, SLC30A8, SLC35E1, SLC35F4, SLC36A1, SLC36A2, SLC37A1, SLC38A12, SLC39A10, SLC39A9, SLC40A1, SLC44A3, SLC45A1, SLC4A10, SLC4A3, SLC5A4,
SLC5A8, SLC5A9, SLC6A1, SLC7A11, SLCO1C1, SLCO4A1, SLFNL1, SLIT2, SLITRK1, SLITRK5, SMAD3, SMAD6, SMOC2, SMPDL3A, SMYD4, SNAPC1, SND1, SNF8, SNTA1, SNTB1, SNX18, SNX19, SOCS6, SORCS3, SOSTDC1,
SOX11, SOX14, SOX4, SOX5, SOX6, SOX9, SPACA3, SPARCL1, SPATS2L, SPDYC, SPOCK1, SPOCK3, SPON2, SPOPL, SPRED2, SPRR1A, SPRR2A, SPRR2F, SPRR4, SPSB1, SPTBN1, SPTBN2, SPTLC3, SQSTM1, SRGAP2,
SRI, SRM, SRPK2, SRXN1, ST3GAL1, ST3GAL4, ST3GAL5, ST3GAL6, ST6GALNAC3, ST6GALNAC5, ST7, STARD13, STARD3NL, STAU1, STAU2, STBD1, STEAP3, STEAP4, STIM2, STK24, STK3, STK35, STON2, STOX2, STRAP,
STXBP5, SUDS3, SULF1, SULF2, SULT1E1, SUMF1, SUN5, SVEP1, SYCP3, SYNJ1, SYT1, SYT12, SYT14, SYTL3, SYVN1, TAB2, TACC1, TACR1, TAF12, TAF4, TAGAP, TANK, TARP, TAS2R38, TAS2R7,
TASP1, TAX1BP1, TBC1D14, TBC1D5, TBL1XR1, TBX15, TBX3, TBX5, TC2N, TCF7L1, TEAD4, TEC, TECRL, TEKT2, TESC, TEX14, TFAP2C, TFPI, TGFB2, TGFB3, TGFBR2, TGM3, TGM7, THEM4, THEMIS,
THSD4, THYN1, TIMP2, TIMP4, TLE1, TM4SF19, TMC1, TMC6, TMCC3, TMEM126B, TMEM132C, TMEM156, TMEM161B, TMEM17, TMEM170B, TMEM176B, TMEM182, TMEM202, TMEM207, TMEM209, TMEM26, TMEM33, TMEM45B, TMEM65, TMPRSS11A,
TMPRSS15, TMPRSS2, TMPRSS5, TMTC1, TMX4, TNFAIP3, TNFRSF6B, TNP1, TNS3, TOPBP1, TOX3, TP53TG3B, TP63, TPCN2, TPD52, TPD52L1, TPK1, TPP1, TPRA1, TPRG1, TRAPPC10, TRDN, TRH, TRIB1, TRIM29,
TRIM43, TRIM61, TRIO, TRPC4, TRPC7, TRPV2, TSN, TSPAN12, TSPAN17, TSPAN8, TSPYL4, TTC12, TTC21A, TTC8, TUBA1A, TUBB1, TXK, TXLNB, TXNL1, TYRP1, TYW1, U2AF1, UACA, UBA2, UBASH3B,
UBE2E1, UBE2E2, UBE2E3, UBE2N, UBE2Q2, UBE2U, UBE2W, UBTFL1, UBXN10, UBXN2B, UCHL1, UCP3, UGGT2, UGT1A8, UGT2B28, UGT2B4, UGT2B7, UNC13B, UNC5B, UNC5D, UNC80, URB2, USP14, USP24, USP36,
USP38, USP46, USP47, UTRN, VAT1L, VEZT, VIM, VPS13C, VPS33A, VPS8, VRK2, VSX2, VWC2L, WDR1, WDR31, WDR48, WDR5, WDR7, WNT3, WNT7A, WSB1, WSCD2, WWC1, WWOX, XCR1,
XKR4, XPNPEP1, XRN1, XYLT1, YKT6, ZBP1, ZBTB10, ZBTB24, ZC3H12A, ZC3H12C, ZC3H14, ZC3H8, ZCCHC7, ZDHHC24, ZFAT, ZFHX4, ZFP36L1, ZHX1, ZHX3, ZIC1, ZKSCAN3, ZMAT3, ZNF136, ZNF212, ZNF217,
ZNF274, ZNF281, ZNF318, ZNF341, ZNF347, ZNF385D, ZNF425, ZNF438, ZNF462, ZNF503, ZNF516, ZNF575, ZNF577, ZNF579, ZNF608, ZNF609, ZNF611, ZNF618, ZNF677, ZNF678, ZNF697, ZNF703, ZNF704, ZNF706, ZNF735,
ZNF780A, ZNF804A, ZNF835, ZSWIM7, ZWINT, ZYG11A

Study: PMID:25329375
